Organism: Mus musculus
Source: Alliance of Genome Resources disease annotations
Evidence codes: IEA electronic annotation

Associated genes (1):
- Col2a1 (collagen, type II, alpha 1): implicated via orthology, IEA based on COL2A1 (Hsa)

Disease: Stickler syndrome 1
A Stickler syndrome that has material basis in heterozygous mutation in the COL2A1 gene on chromosome 12q13.
Identifier: DOID:0080676
Synonyms: AOM; hereditary arthro-ophthalmo-dystrophy; hereditary arthro-ophthalmopathy; hereditary progressive arthroophthalmopathy; Oculoskeletal dysplasia 1; Stickler dysplasia
Parent terms: is a autosomal dominant disease; is a Stickler syndrome
